Organism: Gallus gallus
Source: Gene Ontology annotations
Aspect: biological process
Further genes annotated only to more specific terms: 3145
Evidence codes: IBA biological aspect of ancestor; IEA electronic annotation; IMP mutant phenotype; ISS sequence or structural similarity

Genes annotated directly (3):
- APPL2 (adaptor protein, phosphotyrosine interacting with PH domain and leucine zipper 2): involved in, IBA
- SHH (sonic hedgehog): involved in, IMP PMID:10500184; IEA
- TGFB2 (transforming growth factor beta 2): involved in, ISS; IEA

Genes annotated directly: involved in, IEA (23):
- CRB1 (crumbs 1, cell polarity complex component)
- GRM7 (glutamate metabotropic receptor 7)
- CPE (carboxypeptidase E)
- DLGAP2 (DLG associated protein 2)
- CNR2 (cannabinoid receptor 2)
- DLGAP5 (DLG associated protein)
- DLGAP3 (DLG associated protein 3)
- RAB11FIP2 (RAB11 family interacting protein 2)
- EFNA2 (ephrin A2)
- EFNA5 (ephrin A5)
- RAB11FIP1 (RAB11 family interacting protein 1)
- GHSR (growth hormone secretagogue receptor)
- FSHB (follicle stimulating hormone beta subunit)
- CRB2 (crumbs 2, cell polarity complex component)
- DLGAP1 (DLG associated protein 1)
- MLNR (motilin receptor)
- GRM8 (glutamate metabotropic receptor 8)
- NOS1 (nitric oxide synthase 1)
- IHH (indian hedgehog)
- DLGAP4 (DLG associated protein 4)
- PDGFB (platelet derived growth factor subunit B)
- CNR1 (cannabinoid receptor 1)
- GRM4 (glutamate receptor, metabotropic 4)

GO term: signaling
The entirety of a process in which information is transmitted within a biological system. This process begins with an active signal and ends when a cellular response has been triggered.
Identifier: GO:0023052
Synonyms: biological signaling; signaling process; signalling
Parent terms: is a regulation of biological process
Child terms with annotated genes: signal transduction (3017); cell-cell signaling (296); extracellular matrix-cell signaling (3)
